# Vaso-occlusive Crisis

Organism: Rattus norvegicus
Source: Rat Genome Database disease ontology annotations
Evidence codes: ISO sequence orthology

A common painful complication of sickle cell anemia in adolescents and adults.

Genes annotated directly (6):
- Gstm1 (glutathione S-transferase mu 1): severity, ISO PMID:24840051
- Gstt1 (glutathione S-transferase theta 1): ISO PMID:23590899
- Mbl2 (mannose binding lectin 2): susceptibility, ISO PMID:20172753
- Nos3 (nitric oxide synthase 3): susceptibility, ISO PMID:25263931
- Pde9a (phosphodiesterase 9A): treatment, ISO PMID:22833547
- Slc4a1 (solute carrier family 4 member 1 (Diego blood group)): ISO PMID:23643401

Identifier: DOID:9003197
Synonyms: Hemoglobin SS disease with vasoocclusive crisis
Parent terms: is a sickle cell anemia
